Organism: Escherichia coli K-12
Source: Gene Ontology annotations
Aspect: biological process
Evidence codes: IEA electronic annotation

Genes annotated directly (2):
- btuB (cobalamin outer membrane transporter): involved in, IEA
- btuC (vitamin B12 ABC transporter membrane subunit): involved in, IEA

Further genes annotated to more specific terms (7):
panF, thiB, thiP, thiQ, ulaA, ulaB, ulaC

GO term: vitamin transmembrane transport
The process in which a vitamin is transported across a membrane. A vitamin is one of a number of unrelated organic substances that occur in many foods in small amounts and that are necessary in trace amounts for the normal metabolic functioning of the body.
Identifier: GO:0035461
Synonyms: vitamin membrane transport
Parent terms: is a vitamin transport; is a transmembrane transport
Child terms with annotated genes: L-ascorbic acid transmembrane transport (3); pantothenate transmembrane transport (1); thiamine transmembrane transport (3)
